Disease: acromegaly
Species: Xenopus tropicalis
Database: Alliance of Genome Resources disease annotations
Description: A disease of metabolism that has material basis in excessive growth hormone production which results in enlargement located in limb.
Identifier: DOID:2449
Synonyms: Inappropriate GH Secretion Syndrome (Acromegaly); Inappropriate Growth Hormone Secretion Syndrome (Acromegaly); somatotropin hypersecretion syndrome (acromegaly); somatotropin hypersecretion syndromes (acromegaly)
Parent terms: is a hyperpituitarism; is a Endocrine Bone Diseases
Evidence codes: IEA electronic annotation

Associated genes (1):
- mapt (microtubule associated protein tau): implicated via orthology, IEA based on Mapt (Rno)
